Organism: Homo sapiens
Source: Enrichr library Descartes Cell Types and Tissue 2021
Set type: marker genes of a cell type
Resource: https://descartes.brotmanbaty.org/bbi/human-gene-expression-during-development/

Genes (51):
- AKAIN1 (A-kinase anchor inhibitor 1)
- B4GALNT1 (beta-1,4-N-acetyl-galactosaminyltransferase 1)
- C1QTNF1-AS1 (C1QTNF1 antisense RNA 1)
- C4orf50 (chromosome 4 open reading frame 50)
- CALHM6 (calcium homeostasis modulator family member 6)
- CEND1 (cell cycle exit and neuronal differentiation 1)
- CHRNA6 (cholinergic receptor nicotinic alpha 6 subunit)
- CHRNB3 (cholinergic receptor nicotinic beta 3 subunit)
- CLEC2L (C-type lectin domain family 2 member L)
- CYP4Z2P (cytochrome P450 family 4 subfamily Z member 2, pseudogene)
- DDX50P2 (DEAD-box helicase 50 pseudogene 2)
- EOMES (eomesodermin)
- FNDC11 (fibronectin type III domain containing 11)
- FNDC9 (fibronectin type III domain containing 9)
- GAP43 (growth associated protein 43)
- GPR139 (G protein-coupled receptor 139)
- GPR149 (G protein-coupled receptor 149)
- GRASLND (glycosaminoglycan regulatory associated long non-coding RNA)
- IL12A (interleukin 12A)
- IL36R (interleukin 36 receptor)
- INA (internexin neuronal intermediate filament protein alpha)
- IRX4 (iroquois homeobox 4)
- ISLR2 (immunoglobulin superfamily containing leucine rich repeat 2)
- KIF5A (kinesin family member 5A)
- KNCN (kinocilin)
- LGI3 (leucine rich repeat LGI family member 3)
- LINC00348 (long independently transcribed non-coding RNA 348)
- LINC01014 (long independently transcribed non-coding RNA 1014)
- LRRC3-DT (LRRC3 divergent transcript)
- LRRC73 (leucine rich repeat containing 73)
- MTUS2-AS2 (MTUS2 antisense RNA 2)
- NRN1 (neuritin 1)
- OBI1-AS1 (OBI1 antisense RNA 1)
- OPN4 (opsin 4)
- P2RX3 (purinergic receptor P2X 3)
- POU4F1 (POU class 4 homeobox 1)
- POU4F2 (POU class 4 homeobox 2)
- PRPH (peripherin)
- RAB37 (RAB37, member RAS oncogene family)
- RN7SL164P (RNA, 7SL, cytoplasmic 164, pseudogene)
- RPL31P54 (ribosomal protein L31 pseudogene 54)
- SLC17A6 (solute carrier family 17 member 6)
- SYNGR3 (synaptogyrin 3)
- SYT2 (synaptotagmin 2)
- SYT5 (synaptotagmin 5)
- TFAP2D (transcription factor AP-2 delta)
- TMEM163 (transmembrane protein 163)
- TMEM74 (transmembrane protein 74)
- TMPRSS11F (transmembrane serine protease 11F)
- TUBBP5 (tubulin beta pseudogene 5)
- ZNF648 (zinc finger protein 648)

Set: Ganglion cells in Eye
